# FAM83C-AS1

Organism: Homo sapiens
Source: Enrichr library lncHUB lncRNA Co-Expression
Set type: genes whose expression correlates most with the named gene across public RNA-seq samples
Resource: https://amp.pharm.mssm.edu/lnchub/

Genes (100):
- ALOX12B (arachidonate 12-lipoxygenase, 12R type)
- GJB6 (gap junction protein beta 6)
- CLMB (calcimembrin)
- KRT6C (keratin 6C)
- KRTDAP (keratinocyte differentiation associated protein)
- LCE3D (late cornified envelope 3D)
- CAPNS2 (calpain small subunit 2)
- KRT14 (keratin 14)
- PLA2G4B (phospholipase A2 group IVB)
- LGALS7B (galectin 7B)
- SDR9C7 (short chain dehydrogenase/reductase family 9C member 7)
- RIN1 (Ras and Rab interactor 1)
- GLTP (glycolipid transfer protein)
- DENND2C (DENN domain containing 2C)
- GJB5 (gap junction protein beta 5)
- BRMS1 (BRMS1 transcriptional repressor and anoikis regulator)
- CRYBG2 (crystallin beta-gamma domain containing 2)
- PGLYRP3 (peptidoglycan recognition protein 3)
- SBSN (suprabasin)
- CNFN (cornifelin)
- KLC3 (kinesin light chain 3)
- SPRR1A (small proline rich protein 1A)
- GPR15LG (G protein-coupled receptor 15 ligand)
- RNF222 (ring finger protein 222)
- NKPD1 (NTPase KAP family P-loop domain containing 1)
- DUS2 (dihydrouridine synthase 2)
- DEFB103B (defensin beta 103B)
- ZNF750 (zinc finger protein 750)
- KRT16 (keratin 16)
- DEFB103A (defensin beta 103A)
- GJB3 (gap junction protein beta 3)
- TMEM154 (transmembrane protein 154)
- PERP (p53 apoptosis effector related to PMP22)
- SOX15 (SRY-box transcription factor 15)
- SPRR2B (small proline rich protein 2B)
- TUBA4A (tubulin alpha 4a)
- REEP4 (receptor accessory protein 4)
- INKA1 (inka box actin regulator 1)
- SACK1C (scaffolding CK1 anchoring protein C)
- FAM25A (family with sequence similarity 25 member A)
- TMEM40 (transmembrane protein 40)
- PLEKHN1 (pleckstrin homology domain containing N1)
- KRT75 (keratin 75)
- LYPD5 (LY6/PLAUR domain containing 5)
- SPRR2E (small proline rich protein 2E)
- GSDMC (gasdermin C)
- CLTB (clathrin light chain B)
- LTB4R2 (leukotriene B4 receptor 2)
- SACK1G (scaffolding CK1 anchoring protein G)
- GJB2 (gap junction protein beta 2)
- LY6D (lymphocyte antigen 6 family member D)
- ALOXE3 (arachidonate epidermal lipoxygenase 3)
- GSDMA (gasdermin A)
- GNA15 (G protein subunit alpha 15)
- LGALS7 (galectin 7)
- SFN (stratifin)
- FABP5 (fatty acid binding protein 5)
- KRT6B (keratin 6B)
- IPPK (inositol-pentakisphosphate 2-kinase)
- FAM25C (family with sequence similarity 25 member C)
- CENPP (centromere protein P)
- NIPAL4 (NIPA like domain containing 4)
- KRT6A (keratin 6A)
- DSG3 (desmoglein 3)
- ARPC5L (actin related protein 2/3 complex subunit 5 like)
- OVOL1 (ovo like transcriptional repressor 1)
- IL38 (interleukin 38)
- LAD1 (ladinin 1)
- HRAS (HRas proto-oncogene, GTPase)
- CYSRT1 (cysteine rich tail 1)
- S100A8 (S100 calcium binding protein A8)
- EVPL (envoplakin)
- SERPINB5 (serpin family B member 5)
- CERS3 (ceramide synthase 3)
- PKP3 (plakophilin 3)
- PI3 (peptidase inhibitor 3)
- SULT2B1 (sulfotransferase family 2B member 1)
- CCDC137 (coiled-coil domain containing 137)
- EIF6 (eukaryotic translation initiation factor 6)
- KRT3 (keratin 3)
- S100A16 (S100 calcium binding protein A16)
- USH1G (USH1 protein network component sans)
- FAM25G (family with sequence similarity 25 member G)
- KLK9 (kallikrein related peptidase 9)
- CSTB (cystatin B)
- RHOD (ras homolog family member D)
- LYPD3 (LY6/PLAUR domain containing 3)
- KLK8 (kallikrein related peptidase 8)
- IVL (involucrin)
- PLA2G4E (phospholipase A2 group IVE)
- IL36RN (interleukin 36 receptor antagonist)
- KCNK7 (potassium two pore domain channel subfamily K member 7)
- ADGRF4 (adhesion G protein-coupled receptor F4)
- SPRR2A (small proline rich protein 2A)
- SPRR2D (small proline rich protein 2D)
- SPRR1B (small proline rich protein 1B)
- CSTA (cystatin A)
- TRIM29 (tripartite motif containing 29)
- LTB4R (leukotriene B4 receptor)
- TGM1 (transglutaminase 1)
